# hydrogen peroxide transmembrane transport

Organism: Homo sapiens
Source: Gene Ontology annotations
Aspect: biological process
Evidence codes: IEA electronic annotation; IMP mutant phenotype; ISS sequence or structural similarity

The process in which H2O2 is transported across a membrane.

Genes annotated directly (4):
- AQP1 (aquaporin 1 (Colton blood group)): involved in, IEA
- AQP11 (aquaporin 11): involved in, IMP PMID:31546170
- AQP8 (aquaporin 8): involved in, IMP PMID:23541115; IMP PMID:30579780; ISS; IEA
- AQP9 (aquaporin 9): involved in, IEA

Identifier: GO:0080170
Synonyms: hydrogen peroxide membrane transport
Parent terms: is a transmembrane transport
